Organism: Homo sapiens
Source: miEAA, NPInter precursor

microRNAs (1):
- hsa-mir-30c-1

microRNA set: PAM
